Organism: Homo sapiens
Source: ChEA3 tissue library, skin
Content: genes co-expressed with the factor in samples of this tissue

Co-expressed genes (300):
HMGN1P14, SCUBE1, SULT1A1, GBP1P1, GPR35, LRRC37A, RPS3AP46, PCNX2, SLC25A48, PPM1N, EFR3B, CELF4, DPP6, CDKL1, CELF5, ZNF66, USF1, MTHFD2P1, GCM1, HES7, LMO3, ADRB1, RP11-93O17.2, CD3G, RP4-569D19.5,
BCDIN3D, PPIL6, CTC1, GPR85, TRIM72, KLLN, HTATSF1P1, CNKSR2, RPS2P45, C16orf54, LRRC4C, ARHGAP44, MYO3B, PCDHB1, FAM110D, RPGRIP1, LLNLF-187D8.1, RNASEH2B, FOXB1, ZNF414, PDGFA, TBR1, NIFKP4, AC091493.1, ZNF688,
MMACHC, PTGIR, ABC7-42418200C9.1, CACNA1A, CFAP157, TMC5, SERAC1, UBTFL9, RP11-113I24.1, GDPGP1, SUZ12P1, CACNA1E, RP5-994D16.11, SIAE, LYPD4, MIR9-1HG, PGBD4, RP11-451G4.2, HINT3, SYCP3, ELAVL3, RP11-43P5.1, CTD-2062F14.2, ZNF333, DAW1,
MYOG, DOK2, FGF8, ALG14, SYT12, RHD, MIA2, FBXL17, TRIM41, AFMID, CHST5, GRIA4, AC008686.1, AMER3, PCSK6, OPRK1, SHOX, DCUN1D3, PAK5, PCDH17, SLC60A2P1, MON1B, AC004386.4, SFI1, CAMK2B,
PIGX, NOL4, FGF18, CSF2RA, RP5-928E24.4, ZNF578, TIMM50, ZSWIM1, RP11-350G24.2, HNF1B, PDE11A, GPLD1, CRB1, ANKS4B, DLX6, KCNJ3, IL1RAPL1, GNPTAB, RSRC1, ZNF268, PPIAL4G, PPARA, RHOXF2B, ANKRD13D, CNR2,
SLC26A4, RP11-628J14.1, C9orf78, GRM3, SPATA4, KXD1, SIX3, MS4A10, PAK3, PCDHGB6, UBTFL11, U2AF1L4, MS4A2, KLHL30, MDGA2, CCNDBP1, STAG2, CNDP1, ARID3A, STK31, RAB12, HIF3A, NOVA1, MRPS16P3, AL133475.1,
RP11-820K3.2, WI2-2221J1.1, ELOCP12, ELOCP6, RP11-598G2.1, IGHVIII-67-3, UBDP1, TSPY23P, RP11-475F14.1, ELOCP10, ELOCP34, RP11-5K16.3, RAB9AP5, RP11-726G23.8, RP4-655C5.7, LL22NC03-102D1.16, RP11-413N13.1, RP11-373F14.2, IGLVI-42, IGHVIII-26-1, IGHVIII-25-1, IGLV3-31, CTD-3216D2.4, NUP210P2, RP11-373F14.1,
RP1-81D8.6, RP11-27G13.5, TSPY16P, GU182338.2, USP9YP16, RP11-586K12.5, AL049872.1, DNAJC19P2, USP9YP33, REXO1L9P, IGLVVII-41-1, IGHVIII-5-1, RP11-317O24.3, AC137675.1, RP11-468N14.8, CH17-223I5.10, RP11-529J17.5, IGHVII-67-1, RP11-76H14.5, IGHD3OR15-3A, IGHD3OR15-3B, CTD-2057D4.2, TRIM60P10Y, AC010518.3, RP11-1437A8.2,
NMTRS-TGA3-1, RP11-395E19.5, AC010518.2, AC005042.1, AC006499.9, AC008622.1, AC009121.1, AC011380.1, AC012363.1, AC016734.1, AC018902.1, AC022210.1, AC026449.1, AC055866.1, AC063956.1, AC063956.2, AC069499.1, AC073130.2, AC104581.1, AC105009.1, AL138751.1, AL158839.1, AL162426.1, AL356135.1, AP001888.1,
CH17-184J24.2, CH17-184J24.3, CH17-184J24.4, CH17-220P3.1, CH17-220P3.2, CH17-220P3.3, CR759815.1, CR847794.1, CT476828.15, CT476828.7, CT476828.8, GU182339.6, GU182343.5, GU182351.11, GU182354.3, GU182354.5, GU182358.3, IGHD1-1, IGHD1-14, IGHD1-20, IGHD1-26, IGHD1-7, IGHD1OR15-1A, IGHD1OR15-1B, IGHD2-21,
IGHD4-11, IGHD4-17, IGHD4-23, IGHD4-4, IGHD4OR15-4A, IGHD4OR15-4B, IGHD5-12, IGHD5-18, IGHD5-24, IGHD5-5, IGHD5OR15-5A, IGHD5OR15-5B, IGHD6-13, IGHD6-19, IGHD6-25, IGHD6-6, IGHD7-27, IGHV1OR16-2, IGHVIII-22-2, REXO1L10P, RP1-66C13.2, RP11-145M9.2, RP11-147B8.3, RP11-157B13.10, RP11-23E10.5,
RP11-324E6.8, RP11-32B5.4, RP11-483E23.12, RP11-536P16.11, RP6-166C19.17, RP6-166C19.18, RP6-166C19.20, RP6-166C19.23, SPDYE13, TRBD1, TRDD1, TRDD2, TRDD3, USP9YP24, VN1R105P, WI2-1043J20.1, XXBAC-BCX105G6.11, SLC25A1P2, IGHVIII-67-2, GNG5P1, AC006445.1, AC008641.1, GU182352.6, RP11-5C23.4, AC007967.2

Transcription factor: EMX2 (empty spiracles homeobox 2)
